Organism: Mus musculus
Source: miEAA, GO Annotations indirect mature

microRNAs (19):
mmu-miR-124-3p mmu-miR-149-5p mmu-miR-15a-5p mmu-miR-1b-5p mmu-miR-21a-3p mmu-miR-223-3p mmu-miR-301b-3p mmu-miR-340-5p mmu-miR-425-5p mmu-miR-466b-3p mmu-miR-466c-3p mmu-miR-466f-3p mmu-miR-466m-3p mmu-miR-466o-3p mmu-miR-466p-3p mmu-miR-758-3p mmu-miR-7a-1-3p mmu-miR-7a-2-3p mmu-miR-9-5p

microRNA set: cuprous ion binding (GO:1903136)
